Top 500 up genes for SARS-CoV-2 infection in Rhesus macaques at Group 2 dose in Bronchoalveolar Lavage at 2 DPI from GSE156701
Homo sapiens, Enrichr library COVID-19 Related Gene Sets 2021

Study: GSE156701
Set type: gene sets from coronavirus studies: infection signatures, host interactors and screen hits
Resource: https://maayanlab.cloud/covid19/

Genes (468):
ABHD6, ABI3, ABTB3, ADA, ADAM10, ADAP2, ADAR, ADRA2A, ADRB3, AEN, AIDA, ALDH1A2, ANKFY1, APOBEC3A, APOBEC3C, APOBEC3G, APOBEC3H, APOL2, APOL6, APPBP2, AQP9, ARHGAP17, ARHGAP22, ARHGAP31, ARHGEF10L,
ARHGEF3, ARMC8, ASPHD2, ASS1, ATL3, ATP13A1, ATP13A2, AZU1, B3GNT2, BAK1, BATF2, BLZF1, BMPR2, BST2, BUB1, C1GALT1, C1S, C3, CAMK2D, CASP10, CCDC80, CCL8, CCR1, CCR5, CCR7,
CD180, CD300E, CD34, CD38, CD80, CD86, CDH15, CDK17, CDYL2, CEACAM6, CEP170, CH25H, CHRNA1, CITED2, CKAP4, CLCA1, CLN8, CLNK, CMKLR1, CMPK2, CNP, CRTC3, CSF2RB, CTSH, CUL1,
CWF19L1, CXCL10, CXCL11, CXCL12, CXCL13, CXCL9, DDX3X, DDX60, DDX60L, DES, DHX58, DLEU7, DNPEP, DOCK8, DR1, DRAM1, DRD1, DSE, DTX3L, DYSF, EDEM1, EHD4, EIF2AK2, ELF4, ELK3,
ENPP2, EPB41L3, EPSTI1, ERAP1, ETV7, EVC2, FAM53C, FBXO10, FCN1, FKBP5, FLT3, FLVCR2, FN1, FPR3, FRMD8, FRRS1, FSCN1, GAL3ST4, GBA1, GBP1, GBP2, GBP6, GCH1, GFPT2, GGT5,
GIMAP1-GIMAP5, GIMAP2, GIMAP4, GIMAP6, GIMAP8, GJB2, GLS, GNA13, GNA15, GNB4, GNPDA1, GNS, GRAMD1B, GRAMD4, GTPBP2, GZMA, GZMB, H6PD, HAVCR2, HELZ2, HERC5, HERC6, HHIPL1, HIPK3, HIRA,
HMOX1, HPSE, HRH2, HSDL1, HSH2D, HTR7, HTRA1, IFI16, IFI27, IFI44, IFI44L, IFI6, IFIH1, IFIT1, IFIT1B, IFIT2, IFIT3, IFIT5, IFNA1, IFNA10, IFNA14, IFNA17, IFNA2, IFNA21, IFNA4,
IFNA6, IFNA8, IFNB1, IFNL1, IGFBP4, IGFBP7, IL10, IL10RA, IL15RA, IL17RC, IL1RN, IL27, IRAK1, IRF5, IRF7, ISG15, ISG20, ITGA5, ITLN1, ITPRIPL2, JAK2, JAK3, KAT2A, KCNA5, KCNIP3,
KDM2B, KIRREL2, KLHDC7B, KRT17, LAMP1, LAP3, LDLRAD3, LGALS3BP, LHFPL2, LIG3, LILRA1, LILRA2, LILRB1, LILRB4, LIMK1, LIPG, LMTK1, LNPEP, LPCAT2, LY6E, MAFB, MAGT1, MARCKSL1, MAST1, MCFD2,
MCM2, MCMBP, MED17, MFSD1, MFSD12, MLKL, MMP17, MOCOS, MOV10, MPEG1, MPP1, MPZL1, MRAS, MS4A6A, MTA2, MTCL2, MTMR4, MTPAP, MX1, MX2, MYADM, MYD88, MYO7B, NADK, NAMPT,
NAPA, NCKAP1L, NCOA7, NDRG1, NEDD1, NFE2L3, NFKB1, NGFR, NHLRC3, NLRC5, NLRP3, NPC1, NR1H3, NREP, NRP1, NUP205, OAS1, OAS2, OAS3, OASL, OR52B6, P2RY6, PANX1, PAQR8, PARP10,
PARP11, PARP12, PARP14, PARP15, PARP9, PCGF5, PCOLCE2, PDE1B, PDE7A, PHF11, PHLPP2, PI4K2B, PIK3AP1, PIK3CG, PIK3R5, PLA1A, PLA2G2D, PLA2G4C, PLA2G7, PLAGL1, PLBD2, PLCL1, PLD3, PLEKHA4, PLEKHO1,
PLIN3, PML, PNPT1, POLK, POLR1B, PPA1, PPFIBP2, PPM1J, PRDM14, PRF1, PRPF3, PRR4, PRTN3, PRX, PSG3, PSMF1, PSTPIP2, PTGIR, QKI, RAB35, RAB44, RAB8B, RABGAP1L, RAP2A, RASGRP3,
RELB, RGL1, RHBDF2, RHBDL3, RHOU, RIGI, RIN2, RIPK3, RNF144B, RPS6KA4, RSAD2, RTP4, RUNX3, SAMD4A, SAMD9, SAMD9L, SAMHD1, SCAPER, SCARB2, SCIMP, SCN1B, SDC3, SEC23IP, SEC24D, SEC61A1,
SERPINB9, SERPINE1, SERPING1, SGPL1, SH2B3, SHC1, SIGLEC1, SIGLEC14, SIGLEC5, SLC15A4, SLC1A3, SLC23A2, SLC25A25, SLC2A5, SLC2A6, SLC35F6, SLC36A1, SLC37A2, SLC38A5, SLC38A7, SLC39A8, SLC43A2, SLC46A2, SLC47A1, SLC9A7,
SLFN13, SLFN5, SMCHD1, SMCR8, SMU1, SNTB1, SNX19, SNX27, SOCS1, SP140L, SPHK2, SPPL2A, SRC, SRGAP2, SS18, ST3GAL5, ST8SIA4, STAP1, STARD13, STARD4, STARD8, STAT1, STAT2, STK40, STT3B,
SULF2, SUN2, SYVN1, TAP1, TAP2, TBC1D1, TBC1D8, TDRD7, TEX261, TFEC, TFPI2, THBD, THEMIS2, TICAM1, TIGIT, TLE4, TLR3, TLR7, TMED5, TMEM106A, TMEM123, TMEM140, TMEM184B, TMEM184C, TMEM255A,
TMEM51, TMEM62, TMEM86A, TNFRSF11A, TNFRSF1B, TNFRSF21, TNFSF10, TNFSF13B, TOR1B, TRAFD1, TRANK1, TREML2, TRIM14, TRIM21, TRIM22, TRIM25, TRIM26, TRIM5, TRIM6, TRPC4AP, TTPAL, TTYH3, TYMP, UBE2L6, UBE2Q2,
UBIAD1, UBP1, UNC93B1, USP18, USP25, VCPIP1, VDR, VSIG10L, WSB1, XAF1, XPO1, XRN1, ZBP1, ZC3H12D, ZC3HAV1, ZFP36L2, ZNF100, ZNFX1
